# establishment of protein localization to endoplasmic reticulum membrane

Organism: Mus musculus
Source: Gene Ontology annotations
Aspect: biological process
Evidence codes: IBA biological aspect of ancestor; IEA electronic annotation; ISO sequence orthology; ISS sequence or structural similarity

The directed movement of a protein to a specific location in the endoplasmic reticulum membrane.

Genes annotated directly (3):
- Rab10 (RAB10, member RAS oncogene family): involved in, ISS; IEA; ISO
- Rab3gap1 (RAB3 GTPase activating protein subunit 1): involved in, ISS; ISO
- Rab3gap2 (RAB3 GTPase activating protein subunit 2): involved in, IBA; ISO

Identifier: GO:0097051
Synonyms: establishment of protein localisation in endoplasmic reticulum membrane; establishment of protein localization in endoplasmic reticulum membrane
Parent terms: is a establishment of protein localization to endoplasmic reticulum; is a establishment of protein localization to membrane
